Organism: Mus musculus
Source: miEAA, miRWalk GO mature

microRNAs (14):
- mmu-miR-7b-5p
- mmu-miR-15a-5p
- mmu-miR-134-5p
- mmu-miR-541-5p
- mmu-miR-340-5p
- mmu-miR-425-5p
- mmu-miR-181a-5p
- mmu-let-7b-5p
- mmu-miR-26a-5p
- mmu-miR-124-3p
- mmu-miR-34b-5p
- mmu-miR-136-5p
- mmu-miR-149-5p
- mmu-miR-132-3p

microRNA set: GO0021952 central nervous system projection neuron axonogenesis
